Early severe fetal akinesia sequence
Homo sapiens, Enrichr library DisGeNET

Set type: genes associated with a disease
Resource: https://www.disgenet.org

Genes (16):
CHRNA1, CHRND, CHRNG, CNTN1, CNTNAP1, DOK7, FBN2, GBA1, GLE1, KIF5C, KLHL40, LGI4, MUSK, MYOD1, NEK9, RAPSN
